Organism: Homo sapiens
Source: miEAA, miRBase Seed family mature

microRNAs (1):
- hsa-miR-605-5p

microRNA set: AAAUCCC
